Organism: Homo sapiens
Source: TransmiR v3, ChIP-seq

Level 1: binding at a predicted promoter (55):
- hsa-mir-11401
- hsa-mir-12136
- hsa-mir-1257
- hsa-mir-128-1
- hsa-mir-129-2
- hsa-mir-1296
- hsa-mir-132
- hsa-mir-197
- hsa-mir-212
- hsa-mir-23a
- hsa-mir-24-2
- hsa-mir-27a
- hsa-mir-3064
- hsa-mir-3124
- hsa-mir-3183
- hsa-mir-3184
- hsa-mir-3185
- hsa-mir-3193
- hsa-mir-3649
- hsa-mir-3661
- hsa-mir-3675
- hsa-mir-3921
- hsa-mir-422a
- hsa-mir-4263
- hsa-mir-4449
- hsa-mir-4522
- hsa-mir-4645
- hsa-mir-4690
- hsa-mir-4746
- hsa-mir-4750
- hsa-mir-4757
- hsa-mir-4793
- hsa-mir-4796
- hsa-mir-4999
- hsa-mir-5047
- hsa-mir-5087
- hsa-mir-564
- hsa-mir-568
- hsa-mir-5702
- hsa-mir-6077
- hsa-mir-6504
- hsa-mir-6529
- hsa-mir-670
- hsa-mir-6724-3
- hsa-mir-6756
- hsa-mir-6784
- hsa-mir-6796
- hsa-mir-6859-2
- hsa-mir-6883
- hsa-mir-6887
- hsa-mir-6889
- hsa-mir-7-3
- hsa-mir-7112
- hsa-mir-7854
- hsa-mir-922

Level 2: binding at a promoter supported by high-throughput data (60):
hsa-let-7i, hsa-mir-1181, hsa-mir-1236, hsa-mir-1908, hsa-mir-194-1, hsa-mir-215, hsa-mir-22, hsa-mir-2277, hsa-mir-3136, hsa-mir-3146, hsa-mir-3153, hsa-mir-3157, hsa-mir-3165, hsa-mir-3177, hsa-mir-320a, hsa-mir-33a, hsa-mir-3656, hsa-mir-3677, hsa-mir-3909, hsa-mir-423, hsa-mir-4423, hsa-mir-4444-1, hsa-mir-4485, hsa-mir-4496, hsa-mir-4511,
hsa-mir-4512, hsa-mir-4642, hsa-mir-4646, hsa-mir-4657, hsa-mir-4721, hsa-mir-4727, hsa-mir-4730, hsa-mir-4741, hsa-mir-4742, hsa-mir-5009, hsa-mir-5091, hsa-mir-5094, hsa-mir-544b, hsa-mir-548e, hsa-mir-548o-2, hsa-mir-5692b, hsa-mir-583, hsa-mir-588, hsa-mir-598, hsa-mir-614, hsa-mir-630, hsa-mir-6768, hsa-mir-6780b, hsa-mir-6790, hsa-mir-6797,
hsa-mir-6807, hsa-mir-6812, hsa-mir-6832, hsa-mir-6840, hsa-mir-6866, hsa-mir-6875, hsa-mir-6885, hsa-mir-761, hsa-mir-940, hsa-mir-943

Transcription factor: ZBTB21 (zinc finger and BTB domain containing 21)
